Decreased IgE Level MP:0002492
Mus musculus, Enrichr library MGI Mammalian Phenotype Level 4 2024

Set type: genes associated with a phenotype
Resource: http://www.informatics.jax.org/

Genes (62):
- Ptprc (protein tyrosine phosphatase receptor type C)
- Il1rl1 (interleukin 1 receptor-like 1)
- Hoxc4 (homeobox C4)
- Il17rb (interleukin 17 receptor B)
- Il2rg (interleukin 2 receptor, gamma chain)
- Ighm (immunoglobulin heavy constant mu)
- Swap70 (SWA-70 protein)
- Cd19 (CD19 antigen)
- C3ar1 (complement component 3a receptor 1)
- Map3k14 (mitogen-activated protein kinase kinase kinase 14)
- Ccr4 (C-C motif chemokine receptor 4)
- Trip10 (thyroid hormone receptor interactor 10)
- Mlh1 (mutL homolog 1)
- Fyn (Fyn proto-oncogene, Src family tyrosine kinase)
- Il33 (interleukin 33)
- Ecm1 (extracellular matrix protein 1)
- Ltb4r1 (leukotriene B4 receptor 1)
- Ltbr (lymphotoxin B receptor)
- F2rl1 (F2R like trypsin receptor 1)
- Cd40 (CD40 antigen)
- Il13 (interleukin 13)
- Mtmr4 (myotubularin related protein 4)
- Il21r (interleukin 21 receptor)
- Sharpin (SHANK-associated RH domain interacting protein)
- Dock2 (dedicator of cyto-kinesis 2)
- Rac2 (Rac family small GTPase 2)
- Pou2af1 (POU domain, class 2, associating factor 1)
- Il13ra1 (interleukin 13 receptor, alpha 1)
- Ccr6 (C-C motif chemokine receptor 6)
- Msh6 (mutS homolog 6)
- Stat6 (signal transducer and activator of transcription 6)
- Bcl3 (B cell leukemia/lymphoma 3)
- Aicda (activation-induced cytidine deaminase)
- Ifng (interferon gamma)
- Pla2g10 (phospholipase A2, group X)
- Icosl (icos ligand)
- Il4ra (interleukin 4 receptor, alpha)
- Tg (thyroglobulin)
- Arhgef4 (Rho guanine nucleotide exchange factor 4)
- Vipr2 (vasoactive intestinal peptide receptor 2)
- Hmgn5 (high-mobility group nucleosome binding domain 5)
- Nfatc1 (nuclear factor of activated T cells, cytoplasmic, calcineurin dependent 1)
- Ptgdr2 (prostaglandin D2 receptor 2)
- Mmp9 (matrix metallopeptidase 9)
- Sh2d1a (SH2 domain containing 1A)
- Lilrb4a (leukocyte immunoglobulin-like receptor, subfamily B, member 4A)
- Nfil3 (nuclear factor, interleukin 3, regulated)
- Il6 (interleukin 6)
- Batf (basic leucine zipper transcription factor, ATF-like)
- Il5 (interleukin 5)
- IGHA1
- Grhl3 (grainyhead like transcription factor 3)
- Diaph1 (diaphanous related formin 1)
- Lmbr1l (limb region 1 like)
- Nfkb1 (nuclear factor of kappa light polypeptide gene enhancer in B cells 1, p105)
- Chi3l1 (chitinase 3 like 1)
- Cd40lg (CD40 ligand)
- Map3k8 (mitogen-activated protein kinase kinase kinase 8)
- Rel (Rel proto-oncogene, NFKB subunit)
- Rxfp2 (relaxin/insulin-like family peptide receptor 2)
- Il4 (interleukin 4)
- Tnfrsf13b (tumor necrosis factor receptor superfamily, member 13b)
